# Cancer cell, Brain, Melanoma

Organism: Homo sapiens
Source: CellMarker 2.0
Tissue: Brain
Condition: Melanoma

Marker genes (3):
- DAPI: experiment (PMID 34691054)
- PMEL (premelanosome protein): experiment (PMID 33433612)
- S100B (S100 calcium binding protein B): experiment (PMID 34691054)

Cell Ontology: CL:0001064
Papers: Invasive growth associated with cold-inducible RNA-binding protein expression drives recurrence of surgically resected brain metastases. Neuro-oncology 2021 (PMID 33433612) | CD11c+CD163+ Cells and Signal Transducer and Activator of Transcription 3 (STAT3) Expression Are Common in Melanoma Leptomeningeal Disease. Frontiers in immunology 2021 (PMID 34691054)
